Organism: Mus musculus
Source: miEAA, NPInter mature

microRNAs (13):
mmu-miR-1192, mmu-miR-140-3p, mmu-miR-141-3p, mmu-miR-1928, mmu-miR-1b-5p, mmu-miR-221-3p, mmu-miR-222-3p, mmu-miR-300-3p, mmu-miR-3472, mmu-miR-350-3p, mmu-miR-485-3p, mmu-miR-495-3p, mmu-miR-693-3p

microRNA set: Stmn1
